Organism: Homo sapiens
Source: Harmonizome dataset HMDB Metabolites of Enzymes
Set type: metabolite
Association: protein-metabolite associations by manual literature curation
Measurement: association by literature curation

Genes (34):
- APOC3 (apolipoprotein C3)
- SLC27A1 (solute carrier family 27 member 1)
- PNPLA4 (patatin like domain 4, phospholipase and triacylglycerol lipase)
- LIPC (lipase C, hepatic type)
- MGLL (monoglyceride lipase)
- MOGAT1 (monoacylglycerol O-acyltransferase 1)
- LIPG (lipase G, endothelial type)
- APOA1 (apolipoprotein A1)
- MOGAT3 (monoacylglycerol O-acyltransferase 3)
- DGAT2 (diacylglycerol O-acyltransferase 2)
- CPT1A (carnitine palmitoyltransferase 1A)
- LPL (lipoprotein lipase)
- PNLIP (pancreatic lipase)
- CEL (carboxyl ester lipase)
- APOA5 (apolipoprotein A5)
- MTTP (microsomal triglyceride transfer protein)
- PNLIPRP2 (pancreatic lipase related protein 2 (gene/pseudogene))
- APOA4 (apolipoprotein A4)
- LIPF (lipase F, gastric type)
- CD36 (CD36 molecule (CD36 blood group))
- P4HB (prolyl 4-hydroxylase subunit beta)
- PLB1 (phospholipase B1)
- CPT2 (carnitine palmitoyltransferase 2)
- APOB (apolipoprotein B)
- MOGAT2 (monoacylglycerol O-acyltransferase 2)
- LIPA (lipase A, lysosomal acid type)
- CES1 (carboxylesterase 1)
- LIPE (lipase E, hormone sensitive type)
- CETP (cholesteryl ester transfer protein)
- APOE (apolipoprotein E)
- PNLIPRP1 (pancreatic lipase related protein 1)
- PNPLA3 (patatin like domain 3, 1-acylglycerol-3-phosphate O-acyltransferase)
- DGAT1 (diacylglycerol O-acyltransferase 1)
- CPT1B (carnitine palmitoyltransferase 1B)

Set: TG(18:2(9Z,12Z)/16:1(9Z)/18:3(6Z,9Z,12Z))
Link: http://www.hmdb.ca/metabolites/HMDB52517
